Organism: Homo sapiens
Source: Harmonizome dataset Pathway Commons Protein-Protein Interactions
Set type: interacting protein
Association: protein-protein associations from low-throughput or high-throughput protein-protein interaction data
Measurement: association by data aggregation

Genes (2420):
AAK1, AAMP, AARS1, ABAT, ABCA1, ABCA9, ABCB1, ABCD1, ABCE1, ABCF1, ABCF3, ABHD10, ABRA, ACAA1, ACACA, ACACB, ACAD9, ACADM, ACAT1, ACIN1, ACLY, ACO2, ACOT13, ACOT8, ACOX1,
ACP1, ACSL1, ACSL3, ACSL4, ACSL5, ACSM3, ACTA1, ACTA2, ACTB, ACTBL2, ACTC1, ACTG1, ACTG2, ACTL6A, ACTN1, ACTN2, ACTN3, ACTN4, ACTR1A, ACTR1B, ACTR2, ACTR3, ADAMTS20, ADAMTSL4, ADK,
ADNP, ADRM1, AFDN, AFF1, AFF3, AFF4, AFG2A, AFG2B, AFG3L2, AGFG1, AGK, AGL, AGO1, AGO2, AGO3, AGPAT1, AGPAT5, AGPS, AHCY, AHNAK, AHNAK2, AHSA1, AIFM1, AIFM2, AIMP1,
AIMP2, AIP, AJAP1, AK2, AKAP1, AKAP11, AKAP5, AKAP7, AKAP8, AKAP8L, AKAP9, AKR1C1, AKR7A2, ALAD, ALB, ALDH18A1, ALDH1B1, ALDH1L2, ALDH2, ALDH3A2, ALDH8A1, ALDH9A1, ALDOA, ALDOC, ALG1,
ALPK3, ALYREF, AMPD1, ANAPC1, ANAPC2, ANAPC7, ANK2, ANKFY1, ANKHD1, ANKRD17, ANLN, ANP32A, ANP32B, ANXA1, ANXA11, ANXA2, ANXA4, ANXA5, ANXA7, AP1B1, AP1G1, AP1G2, AP2A1, AP2A2, AP2B1,
AP2M1, AP2S1, AP3B1, AP3D1, AP4B1, APBB1IP, APEH, APEX1, API5, APMAP, APOBEC3B, APOBEC3C, APOE, APP, APRT, AQR, ARAP1, ARCN1, ARF1, ARF3, ARF4, ARF5, ARF6, ARFGAP1, ARFGEF1,
ARFGEF2, ARFIP1, ARG1, ARGLU1, ARHGAP1, ARHGAP4, ARHGEF1, ARHGEF2, ARHGEF7, ARID1A, ARID4B, ARID5B, ARL2, ARL8B, ARPC3, ARPC4, ASNS, ASPH, ASS1, ATAD1, ATAD3A, ATAD3B, ATAD3C, ATG16L1, ATG3,
ATG4A, ATG4B, ATG7, ATIC, ATL3, ATM, ATP1A1, ATP1A2, ATP1A3, ATP1A4, ATP1B3, ATP2A1, ATP2A2, ATP2A3, ATP2B1, ATP2B2, ATP2B3, ATP2B4, ATP4A, ATP5F1A, ATP5F1B, ATP5F1C, ATP5ME, ATP5MF, ATP5MG,
ATP5MK, ATP5PB, ATP5PO, ATP6V1A, ATP6V1B2, ATP6V1D, ATP6V1G2, ATP6V1H, ATR, ATRX, ATXN10, ATXN2L, AUP1, AURKA, AURKB, AZGP1, B3GNT1, BABAM1, BABAM2, BAG2, BAG4, BAG6, BAHCC1, BAZ1A, BCAP31,
BCAS2, BCKDHA, BCL2L2-PABPN1, BCL7C, BCLAF1, BEND5, BICRA, BID, BLM, BLVRB, BMP2K, BOLA2, BPTF, BRD10, BRD2, BRD4, BRD7, BRD8, BRIX1, BROX, BRWD1, BSG, BTAF1, BTF3, BUB1,
BUB1B, BUB3, BYSL, BZW1, BZW2, C11orf68, C18orf32, C1QBP, C2CD5, C4A, C8orf33, CABLES1, CABLES2, CACNA1G, CACYBP, CAD, CALCOCO2, CALD1, CALM1, CALML5, CALR, CAMK2D, CAMK2G, CAND1, CANX,
CAP1, CAPG, CAPN1, CAPN2, CAPNS1, CAPRIN1, CAPZA1, CAPZB, CARD10, CARD9, CARM1, CARS1, CAT, CAVIN3, CBFB, CBL, CBR3, CBS, CBX3, CCAR1, CCDC85C, CCM2L, CCNA2, CCNB1, CCNC,
CCND2, CCND3, CCNT1, CCNT2, CCT2, CCT3, CCT4, CCT5, CCT6A, CCT7, CCT8, CD2AP, CDC16, CDC20, CDC23, CDC26, CDC27, CDC37, CDC42EP1, CDC5L, CDC73, CDIPT, CDK1, CDK12, CDK15,
CDK18, CDK19, CDK2, CDK3, CDK4, CDK5, CDK5RAP2, CDK6, CDK9, CDKN1A, CDKN1B, CDKN2A, CDKN2AIP, CDKN2B, CDKN2C, CDSN, CDV3, CELF2, CENPV, CEP170, CEP250, CEP55, CEP72, CEPT1, CERS1,
CFAP91, CFL1, CHAF1B, CHCHD3, CHD1L, CHD3, CHD4, CHD7, CHD8, CHEK1, CHERP, CHI3L1, CHMP2A, CHMP4B, CHTOP, CIP2A, CIRBP, CIZ1, CKAP4, CKAP5, CKB, CLASP1, CLCC1, CLEC11A, CLGN,
CLIC1, CLIC2, CLIC5, CLINT1, CLN6, CLNS1A, CLP1, CLPB, CLPP, CLPTM1, CLPX, CLSTN1, CLTA, CLTB, CLTC, CLTCL1, CLU, CMBL, CNBP, CNDP2, CNN2, CNN3, CNOT1, CNOT10, CNOT11,
CNOT12, CNOT3, CNOT4, CNP, CNTN5, COA6, COASY, COLGALT1, COMT, COPA, COPB1, COPB2, COPE, COPG1, COPG2, COPS3, COPS5, COPS6, COQ8A, CORO1B, CORO1C, CORO7, COX6C, COXFA4, CPAP,
CPNE1, CPNE3, CPS1, CPSF1, CPSF2, CPSF3, CPSF4, CPSF6, CPSF7, CPT1A, CRKL, CROCC, CS, CSDE1, CSE1L, CSF1, CSK, CSMD2, CSNK1A1, CSNK2A1, CSNK2A2, CSNK2B, CSTA, CSTB, CSTF1,
CSTF3, CTBP1, CTNNA1, CTNND1, CTPS1, CTPS2, CTR9, CTSA, CTSD, CTSH, CTTN, CUL1, CUL3, CUL4A, CUL4B, CUL5, CUL9, CWC15, CYB5R3, CYBA, CYCS, CYFIP1, CYFIP2, CYP2C8, CYP2U1,
CYP4Z2P, CYP51A1, CYRIA, CYRIB, DAB2, DACT1, DAGLB, DAP3, DARS1, DAZAP1, DBN1, DCAF7, DCD, DCPH1, DCTN1, DCTN2, DDB1, DDOST, DDX1, DDX17, DDX18, DDX19A, DDX19B, DDX20, DDX21,
DDX23, DDX24, DDX27, DDX39A, DDX39B, DDX3X, DDX41, DDX42, DDX46, DDX47, DDX5, DDX51, DDX6, DECR1, DENND3, DENND6B, DEPDC7, DGAT2L7P, DHCR24, DHCR7, DHRS7, DHRS7B, DHX15, DHX16, DHX29,
DHX30, DHX36, DHX57, DHX58, DHX8, DHX9, DIAPH1, DIAPH3, DIDO1, DIMT1, DIP2B, DIRAS2, DIS3, DKC1, DLAT, DLD, DLST, DMAP1, DNAAF4, DNAH8, DNAJA1, DNAJA2, DNAJA4, DNAJB1, DNAJB11,
DNAJB12, DNAJC10, DNAJC13, DNAJC7, DNAJC8, DNAJC9, DNM1, DNM1L, DNM2, DNM3, DNMT1, DOCK1, DOCK2, DOCK5, DOCK7, DOCK8, DOK1, DOK7, DPF2, DPM1, DPM3, DPYSL2, DRG1, DSC2, DSG1,
DSG4, DSP, DTD1, DTYMK, DUSP15, DUT, DYNC1H1, DYNC1I2, DYNC1LI1, DYNC1LI2, DYNLL1, DYNLRB1, DYRK1A, EBNA1BP2, ECH1, ECPAS, ECT2, EDC4, EEF1A1, EEF1A2, EEF1B2, EEF1D, EEF1E1, EEF1G, EEF2,
EEFSEC, EFTUD2, EHD1, EHD4, EHHADH, EHMT1, EIF2AK2, EIF2AK4, EIF2B4, EIF2D, EIF2S1, EIF2S2, EIF2S3, EIF3A, EIF3B, EIF3C, EIF3D, EIF3E, EIF3F, EIF3G, EIF3H, EIF3I, EIF3K, EIF3L, EIF4A1,
EIF4A2, EIF4A3, EIF4E, EIF4G1, EIF4G2, EIF4G3, EIF4H, EIF5, EIF5A, EIF5A2, EIF5B, EIF6, ELAVL1, ELF2, ELFN1, ELMO2, ELOC, ELP1, EMD, EMG1, ENAH, ENO1, ENO2, EP400, EPB41,
EPB41L3, EPC1, EPDR1, EPHX1, EPN1, EPPK1, EPRS1, EPS15, EPS15L1, EPS8L2, ERAL1, ERBIN, ERCC1, ERCC6L, ERGIC3, ERH, ERLIN1, ERLIN2, ERO1A, ERP29, ERP44, ESD, ESX1, ESYT1, ESYT2,
ETF1, ETFA, ETV3, ETV6, EWSR1, EXOC1, EXOC2, EXOC3, EXOC4, EXOC5, EXOC7, EXOSC1, EXOSC10, EXOSC2, EXOSC3, EXOSC4, EXOSC6, EXOSC9, EXT1, EXT2, EZR, F7, F8, FAF1, FAF2,
FAM117B, FAM91A1, FANCD2, FANCI, FANCM, FAR1, FARSA, FARSB, FASN, FASTKD1, FAU, FBL, FBXO6, FDFT1, FEN1, FERMT1, FERMT2, FERMT3, FGFR4, FHOD1, FIBP, FIP1L1, FIS1, FKBP10, FKBP1A,
FKBP4, FKBP5, FKBP8, FLCN, FLG, FLG2, FLNA, FLNB, FLNC, FLOT1, FLOT2, FN1, FNIP1, FOSL2, FOXC2, FOXK1, FOXK2, FRMD6, FRMPD4, FSCN1, FTO, FTSJ3, FUBP1, FUBP3, FUS,
FYCO1, FYTTD1, FZD10, FZR1, G3BP1, G3BP2, G6PD, GABARAP, GABARAPL1, GABARAPL2, GABRR1, GALE, GALK1, GANAB, GAPDH, GAR1, GARS1, GART, GATAD2A, GATAD2B, GCDH, GCN1, GDI2, GDPD1, GEMIN4,
GEMIN5, GEMIN6, GFAP, GFPT1, GFPT2, GGH, GLA, GLB1, GLO1, GLRX3, GLUD1, GM2A, GMDS, GMPPA, GMPS, GNA12, GNA13, GNA14, GNAI2, GNAI3, GNAL, GNAO1, GNAS, GNAT3, GNB1L,
GNB3, GNL3, GNPAT, GOLGA2, GOLGA7, GOLGB1, GOT1, GOT2, GP1BB, GPAT4, GPC4, GPC6, GPI, GPR158, GPS2, GRB2, GRK2, GRK3, GRSF1, GRWD1, GSDME, GSK3B, GSN, GSPT1, GSTK1,
GSTO1, GSTP1, GTF2B, GTF2I, GTF3C1, GTF3C2, GTF3C3, GTF3C4, GTF3C5, GTF3C6, GTPBP1, GTPBP4, GUCY2F, GULP1, GYG1, GYS1, H1-0, H1-1, H1-10, H1-2, H1-4, H1-5, H2AC1, H2AC19, H2AC4,
H2AX, H2AZ1, H2AZ2, H2BC11, H2BC12L, H2BC13, H2BC14, H2BC21, H2BC3, H3-3A, H3-4, H4C6, HACD3, HADHA, HADHB, HARS1, HAT1, HAUS7, HAX1, HBA2, HBE1, HBG1, HBG2, HBS1L, HBZ,
HCFC2, HDAC1, HDAC2, HDAC5, HDHD5, HDLBP, HEATR1, HEATR3, HEBP2, HECTD1, HELLS, HERC2, HEXA, HEXIM1, HEXIM2, HGS, HIBCH, HIC2, HIGD1A, HIP1, HIP1R, HIRA, HK1, HK2, HLA-B,
HLA-C, HLTF, HM13, HMGA1, HMGB1, HMGB2, HNRNPA0, HNRNPA1, HNRNPA2B1, HNRNPA3, HNRNPAB, HNRNPC, HNRNPCL1, HNRNPD, HNRNPDL, HNRNPF, HNRNPH1, HNRNPH2, HNRNPH3, HNRNPK, HNRNPL, HNRNPM, HNRNPR, HNRNPU, HNRNPUL1,
HNRNPUL2, HOXA10, HOXB5, HP1BP3, HPRT1, HSD17B10, HSD17B12, HSD17B4, HSDL2, HSP90AA1, HSP90AA2P, HSP90AA4P, HSP90AB1, HSP90AB2P, HSP90AB4P, HSP90B1, HSPA12A, HSPA1B, HSPA1L, HSPA4, HSPA4L, HSPA5, HSPA6, HSPA7, HSPA8,
HSPA9, HSPB1, HSPBP1, HSPD1, HSPE1, HSPG2, HSPH1, HTATSF1, HUWE1, HYOU1, IARS1, IDH1, IDH2, IDI1, IFIH1, IFT54, IGF2BP1, IGF2BP2, IGF2BP3, IGF2R, IGHA1, IGHG1, IGHG2, IGHM, IGKC,
IGKV1-5, IK, IKBIP, IKBKB, IKBKG, IL16, IL1B, ILF2, ILF3, ILK, ILKAP, IMMT, IMPDH2, INPP4B, INPPL1, INSM1, INTS1, INTS12, INTS13, INTS3, INTS6, INTS8, IPO4, IPO5, IPO7,
IPO8, IPO9, IQCB1, IQGAP1, IQGAP2, IQGAP3, IQSEC1, IRGQ, IRS4, IST1, ITGA4, ITGA5, ITGAL, ITGAV, ITGB1, ITGB2, ITPK1, ITSN2, JUN, JUP, KALRN, KANK2, KANSL1, KARS1, KBTBD6,
KCNG3, KCNH2, KCTD12, KDELR2, KDM1A, KEAP1, KHDRBS1, KHSRP, KIAA0319, KIDINS220, KIF11, KIF12, KIF20B, KIF21A, KIF27, KIF2A, KIF2C, KIF4A, KIF5A, KIF5B, KIF5C, KIFBP, KLC1, KLF10, KLHDC2,
KLHL12, KMT2A, KMT2D, KNL1, KPNA1, KPNA2, KPNB1, KRT1, KRT10, KRT13, KRT14, KRT16, KRT17, KRT18, KRT19, KRT2, KRT24, KRT27, KRT3, KRT31, KRT33B, KRT35, KRT4, KRT5, KRT6A,
KRT6B, KRT6C, KRT71, KRT75, KRT76, KRT77, KRT78, KRT8, KRT80, KRT82, KRT85, KRT9, KTI12, KTN1, KYAT3, KYNU, LAGE3, LANCL1, LARP1, LARP7, LARS1, LAS1L, LASP1, LBR, LBX2,
LCN12, LCP1, LDHA, LDHAL6A, LDHB, LDLRAP1, LENG9, LETM1, LETM2, LGALS1, LGALS3BP, LGALS7B, LGMN, LIMS1, LIN7A, LLGL1, LMAN2, LMBR1, LMNA, LMNB1, LMO7, LONP1, LOX, LPCAT1, LPCAT2,
LRBA, LRP1B, LRPPRC, LRRC1, LRRC15, LRRC40, LRRC47, LRRC59, LRRC8C, LRRK2, LRWD1, LSM12, LSM2, LSM3, LTV1, LUC7L2, LUZP1, LYAR, LYPLA1, LYPLAL1, LZTR1, M6PR, MACF1, MACROD1, MACROH2A1,
MAD1L1, MAD2L1, MAGEB10, MAGED1, MAGED2, MAGEE2, MAGI1, MAIP1, MAP1A, MAP1B, MAP1LC3A, MAP1LC3B, MAP1S, MAP2K2, MAP2K3, MAP2K4, MAP2K7, MAP3K1, MAP3K5, MAP3K7, MAP4, MAP7, MAP7D1, MAPK1, MAPRE1,
MAPRE2, MARK2, MARS1, MAST4, MAT2A, MATN4, MATR3, MAX, MBD3, MBNL1, MCCC2, MCF2L2, MCM2, MCM3, MCM4, MCM5, MCM6, MCM7, MCTP2, MDH2, MDM2, MDN1, MED12, MED12L, MED13,
MED13L, MED14, MED15, MED16, MED17, MED20, MED23, MED24, MED25, MED26, MED27, MED29, MED4, MED8, MED9, MELK, MEMO1, MEPCE, METTL13, MFHAS1, MGME1, MIB1, MICOS13, MIDEAS, MIF,
MLF2, MLH1, MLKL, MLLT1, MLLT3, MMP2, MMS19, MOGS, MON2, MORF4L1, MORF4L2, MOV10, MPP1, MPP2, MRE11, MRGBP, MRPL12, MRPL13, MRPL14, MRPL18, MRPL19, MRPL21, MRPL22, MRPL38, MRPL4,
MRPL44, MRPL45, MRPL46, MRPS10, MRPS11, MRPS14, MRPS2, MRPS22, MRPS23, MRPS25, MRPS26, MRPS27, MRPS28, MRPS30, MRPS34, MRPS5, MRPS6, MRPS7, MRPS9, MRTFA, MRTO4, MSH2, MSH5, MSH6, MSI2,
MSN, MTA1, MTA2, MTA3, MTAP, MTDH, MTHFD1, MTHFD1L, MTHFD2, MTPN, MTREX, MTRF1, MTX1, MUC3A, MUC5AC, MVP, MYBBP1A, MYC, MYCBP2, MYH10, MYH9, MYL1, MYL12B, MYL4, MYL6,
MYO15B, MYO18A, MYO1B, MYO1C, MYO1D, MYO1E, MYO1F, NAA15, NAA38, NACA, NACA4P, NACC1, NAIP, NAP1L1, NAP1L4, NAPA, NAPG, NARS1, NAT1, NAT10, NAV3, NAXE, NBN, NBR1, NCAPD2,
NCAPG, NCAPH, NCBP1, NCKAP1L, NCLN, NCOA5, NCOA7, NCOR1, NCOR2, NCSTN, NDC80, NDUFA2, NDUFA5, NDUFA8, NDUFA9, NDUFB4, NDUFS1, NDUFS2, NDUFS3, NDUFV2, NECAP2, NEDD4, NEK1, NEK9, NELFB,
NELFCD, NF1, NFIC, NFIL3, NFKB1, NFKB2, NHERF1, NHP2, NIBAN1, NIBAN2, NIF3L1, NIP7, NIPBL, NIPSNAP1, NIPSNAP2, NKRF, NLRX1, NME1, NME2, NOC3L, NOLC1, NOM1, NOMO1, NOMO2, NONO,
NOP2, NOP56, NOP58, NPC1L1, NPEPPS, NPM1, NPR1, NPTX2, NQO1, NR2C2, NR2F2, NR2F6, NRDC, NRG1, NSDHL, NSF, NSMAF, NSUN2, NSUN5, NTPCR, NUCLEOLIN, NUDC, NUDT1, NUDT16L1, NUDT21,
NUF2, NUMA1, NUP107, NUP133, NUP153, NUP155, NUP160, NUP188, NUP205, NUP210, NUP214, NUP37, NUP88, NUP93, NUP98, NXF1, OAT, OBSCN, OGDH, OGDHL, OGFR, OLA1, OPA1, OPHN1, OPLAH,
ORC2, ORC3, OSBPL8, OSGEP, OTUB1, OTUD4, OTULINL, OXSR1, P3H1, P4HA2, P4HB, PA2G4, PABPC1, PABPC3, PABPC4, PABPN1, PACS1, PADI2, PAFAH1B2, PAFAH1B3, PAICS, PAIP2, PAK1, PAK4, PALD1,
PARP1, PARP4, PARVA, PARVB, PAXIP1, PBRM1, PCBD1, PCBP1, PCBP2, PCF11, PCK2, PCM1, PCMT1, PCNA, PCNT, PDAP1, PDCD10, PDCD5, PDCD6, PDCD6IP, PDE4DIP, PDHA1, PDHA2, PDHB, PDIA3,
PDIA4, PDIA6, PDLIM4, PDLIM5, PDLIM7, PDS5B, PDXK, PEBP1, PEF1, PELO, PELP1, PES1, PEX14, PFDN2, PFKL, PFKM, PFKP, PFN1, PFN2, PGAM2, PGAM5, PGD, PGK1, PGM2, PGM3,
PGRMC1, PGRMC2, PHB1, PHB2, PHF20, PHF5A, PHF6, PHGDH, PI4KA, PICALM, PIK3R2, PIK3R4, PIKFYVE, PIN1, PINK1, PIP, PITX2, PKLR, PKM, PKN2, PKP1, PKP3, PLA2G4A, PLAA, PLCB3,
PLEC, PLEKHH1, PLIN3, PLK1, PLOD1, PLOD2, PLOD3, PLRG1, PLS1, PLS3, PML, PMVK, PNN, PNP, POF1B, POFUT1, POFUT2, POGZ, POLD1, POLDIP2, POLE, POLG, POLR1A, POLR1C, POLR2A,
POLR2B, POLR2C, POLR2E, POLR2H, POLR3A, POLR3D, POLR3E, POP4, PPA1, PPA2, PPFIA1, PPIA, PPIB, PPID, PPIH, PPIL1, PPIP5K2, PPM1D, PPP1CA, PPP1CB, PPP1CC, PPP2CA, PPP2CB, PPP2R1A, PPP2R1B,
PPP2R2A, PPP2R2B, PPP2R2D, PPP2R3B, PPP2R5C, PPP2R5E, PPP3CB, PPP6C, PPP6R3, PPT1, PRCC, PRDX1, PRDX2, PRDX3, PRDX4, PRDX6, PREX2, PRG4, PRH2, PRKAA1, PRKACA, PRKACB, PRKAG1, PRKAR1A, PRKAR1B,
PRKAR2A, PRKAR2B, PRKCB, PRKCD, PRKCI, PRKCSH, PRKCZ, PRKDC, PRMT1, PRMT5, PRP4K, PRPF19, PRPF3, PRPF38B, PRPF39, PRPF4, PRPF40A, PRPF6, PRPF8, PRPH, PRPS2, PRR11, PRR4, PRRC2A, PRRC2C,
PRXL2A, PSMA1, PSMA2, PSMA3, PSMA4, PSMA5, PSMA6, PSMA7, PSMB1, PSMB2, PSMB3, PSMB4, PSMB5, PSMB6, PSMC1, PSMC2, PSMC3, PSMC4, PSMC5, PSMC6, PSMD1, PSMD11, PSMD12, PSMD13, PSMD14,
PSMD2, PSMD3, PSMD5, PSMD6, PSMD7, PSMD9, PSME3, PSMG1, PSMG2, PSPC1, PSTPIP2, PTBP1, PTBP2, PTBP3, PTCD3, PTGES2, PTGES3, PTGS2, PTK2B, PTOV1, PTPN1, PTPN11, PTPN23, PUF60, PUM1,
PUM2, PURA, PUS1, PWP1, PYCR1, PYCR2, PYGB, PYGL, QARS, QKI, QPCT, QPCTL, RAB10, RAB11A, RAB11B, RAB11FIP5, RAB14, RAB15, RAB1A, RAB1B, RAB2A, RAB33B, RAB35, RAB39A, RAB3GAP2,
RAB4A, RAB5B, RAB5C, RAB6A, RAB7A, RAB8A, RAC1, RAC2, RACGAP1, RACK1, RAD18, RAD21, RAD23B, RAD50, RAE1, RAG1, RAI14, RALGAPA1, RALY, RAN, RANBP1, RANBP2, RANBP6, RANGAP1, RAP1B,
RAP2B, RAP2C, RARS1, RASSF1, RASSF5, RAVER1, RB1, RBBP4, RBBP5, RBBP6, RBBP7, RBFA, RBFOX2, RBM10, RBM12, RBM12B, RBM14, RBM15, RBM15B, RBM17, RBM22, RBM28, RBM3, RBM34, RBM39,
RBM4, RBM45, RBM4B, RBM7, RBMX, RBMXL2, RCBTB1, RCC1, RCC2, RCN1, RCN2, RCOR1, RDH11, RDH13, RDX, RFC1, RFC2, RFC3, RFC4, RFC5, RFX1, RFX5, RFX7, RHBDD2, RIF1,
RIMS2, RING1, RIOK1, RMDN1, RNF130, RNF17, RNF2, RNF32-DT, RNH1, RNMT, RNPEP, RNPS1, RO60, ROCK2, RPA1, RPA2, RPF2, RPL10, RPL10A, RPL10L, RPL11, RPL12, RPL13, RPL13A, RPL14,
RPL15, RPL17, RPL18, RPL18A, RPL19, RPL21, RPL22, RPL23, RPL23A, RPL24, RPL26, RPL26L1, RPL27, RPL27A, RPL28, RPL29, RPL3, RPL30, RPL31, RPL32, RPL34, RPL35, RPL35A, RPL36, RPL37A,
RPL38, RPL4, RPL5, RPL6, RPL7, RPL7A, RPL7L1, RPL8, RPLP0, RPLP1, RPLP2, RPN1, RPN2, RPP30, RPRD2, RPS10, RPS11, RPS13, RPS14, RPS15, RPS15A, RPS16, RPS17, RPS18, RPS19,
RPS2, RPS20, RPS21, RPS23, RPS24, RPS25, RPS26, RPS27, RPS27L, RPS28, RPS3, RPS3A, RPS4X, RPS4Y1, RPS5, RPS6, RPS6KA1, RPS6KA2, RPS6KA3, RPS6KA4, RPS6KB2, RPS7, RPS8, RPS9, RPSA,
RPTN, RRM1, RRP1, RRP1B, RRS1, RSL1D1, RSU1, RTCB, RTN4, RTRAF, RUNX1, RUNX2, RUVBL1, RUVBL2, RXRB, RYK, S100A11, S100A16, S100A4, S100A7, S100A8, S100A9, SACM1L, SACS, SAFB,
SAFB2, SAMD9L, SAMHD1, SAR1A, SAR1B, SARS1, SART1, SART3, SBNO2, SCAF8, SCAMP3, SCAP, SCCPDH, SCFD1, SCFD2, SCO2, SCRIB, SCYL1, SCYL2, SDCBP, SDF2L1, SDF4, SDHA, SDHB, SEC11C,
SEC22B, SEC23A, SEC23B, SEC24A, SEC24B, SEC24C, SEC31A, SEC31B, SEC61A1, SEC61B, SEC63, SEH1L, SENP3, SEPTIN2, SEPTIN7, SEPTIN9, SERBP1, SERPINB13, SERPINB2, SERPINB3, SERPINB4, SERPINB8, SERPINH1, SET, SETX,
SF1, SF3A1, SF3A2, SF3A3, SF3B1, SF3B2, SF3B3, SF3B4, SF3B5, SFI1, SFN, SFPQ, SFXN1, SFXN3, SGO2, SH3BP1, SH3RF1, SHANK2, SHC1, SHE, SHMT1, SHMT2, SHOC2, SHROOM3, SIN3A,
SIPA1, SIPA1L3, SLC16A1, SLC1A5, SLC25A1, SLC25A10, SLC25A11, SLC25A12, SLC25A13, SLC25A19, SLC25A21, SLC25A22, SLC25A24, SLC25A3, SLC25A33, SLC25A4, SLC25A5, SLC25A6, SLC2A1, SLC39A7, SLC3A2, SLC7A5, SLFN5, SLIRP, SLK,
SMAD4, SMAP1, SMAP2, SMARCA2, SMARCA4, SMARCA5, SMARCAD1, SMARCB1, SMARCC1, SMARCC2, SMARCD1, SMARCE1, SMC1A, SMC2, SMC3, SMC4, SMC6, SMCHD1, SMN2, SMNDC1, SMTN, SMYD4, SNAP23, SNAPC4, SND1,
SNRNP200, SNRNP27, SNRNP40, SNRNP70, SNRPA, SNRPA1, SNRPB, SNRPB2, SNRPC, SNRPD1, SNRPD2, SNRPD3, SNRPE, SNRPF, SNRPG, SNU13, SNUPN, SNW1, SNX12, SNX19, SNX2, SNX3, SOD2, SPAG5, SPATA31H1,
SPEN, SPTAN1, SPTBN1, SPTLC1, SPTLC2, SQOR, SQSTM1, SREK1, SRI, SRM, SRP14, SRP19, SRP54, SRP68, SRP72, SRP9, SRPRA, SRPRB, SRPX, SRRM1, SRRM2, SRRT, SRSF1, SRSF10, SRSF11,
SRSF2, SRSF3, SRSF4, SRSF5, SRSF6, SRSF7, SRSF9, SSB, SSBP1, SSR1, SSR3, SSR4, SSRP1, SSUH2, ST13, ST6GALNAC6, STAB1, STAG1, STAG2, STAT1, STAT2, STAT3, STAT5B, STBD1, STIP1,
STK24, STK3, STK4, STMN1, STOM, STON2, STRAP, STRBP, STT3A, STT3B, STUB1, STX4, STXBP2, STXBP3, SUB1, SUCLA2, SUCLG1, SUCLG2, SUGT1, SUMF2, SUMO1, SUMO2, SUMO3, SUN2, SUPT16H,
SUPT5H, SUPV3L1, SURF4, SYK, SYMPK, SYNCRIP, SYNE1, TAF12, TAF15, TAF2, TAF5L, TAF9, TAGLN2, TANC2, TAOK1, TARDBP, TARS1, TARS2, TBC1D15, TBC1D2B, TBCD, TBL1XR1, TBL2, TCERG1, TCP1,
TDG, TECR, TEFM, TENM2, TENM3, TEX10, TEX2, TF, TFAM, TFB2M, TFG, TFRC, TGFBR1, TGFBR2, TGM1, TGM2, TGM3, THAP1, THOC1, THOC2, THOC6, THRAP3, TIA1, TIAL1, TIMM13,
TIMM23, TIMM44, TIMM50, TIMMDC1, TK1, TKT, TLN1, TLN2, TLR1, TLR6, TM9SF4, TMC1, TMED10, TMED9, TMEM131L, TMEM160, TMEM161A, TMEM33, TMEM94, TMOD3, TMPO, TMPRSS11A, TMX1, TNFAIP2, TNFRSF18,
TNFRSF1A, TNPO1, TNPO2, TNR, TNRC6B, TNS2, TOMM22, TOMM34, TOMM70, TOP1, TOP2A, TOR1A, TOR1AIP1, TOR1B, TOX4, TP53, TPH1, TPI1, TPM1, TPM3, TPP1, TPR, TPX2, TRA2A, TRABD2A,
TRAFD1, TRAK1, TRIM21, TRIM25, TRIM28, TRIM41, TRIM45, TRIP12, TRIP13, TRMT1L, TRPM1, TRRAP, TRUB1, TSFM, TSG101, TSLIG3A, TSR1, TSR2, TTBK2, TTC9C, TTI1, TTK, TTLL12, TTN, TUBA1A,
TUBA1B, TUBA1C, TUBA3C, TUBA3E, TUBA4A, TUBAL3, TUBB, TUBB1, TUBB2A, TUBB2B, TUBB3, TUBB4A, TUBB4B, TUBB6, TUBB8, TUBG1, TUBGCP2, TUBGCP3, TUBGCP4, TUFM, TUT4, TWF1, TXN, TXNDC12, TXNDC5,
U2AF1, U2AF2, U2SURP, UBA1, UBA5, UBA52, UBA7, UBAP2L, UBC, UBE2L3, UBE2M, UBE2N, UBE2NL, UBE2Q1, UBE2S, UBE3C, UBL4A, UBL5, UBN1, UBR4, UBTF, UCHL5, UCK2, UGDH, UMPS,
UNC45A, UNC80, UPF1, UPF2, UQCRC2, UQCRFS1, USO1, USP10, USP15, USP24, USP36, USP39, USP48, USP7, UTP18, VAC14, VAMP2, VAMP8, VAPA, VAPB, VARS1, VASP, VAT1, VCAM1, VCL,
VCP, VDAC1, VDAC2, VIM, VPS26A, VPS28, VPS33A, VPS33B, VPS35, VPS36, VPS45, VPS4A, VPS51, VRK1, VSIG8, VTA1, VTN, WAPL, WASF1, WASF2, WASHC5, WBP2, WDFY3, WDHD1, WDR1,
WDR11, WDR18, WDR33, WDR36, WDR45B, WDR48, WDR5, WDR6, WDR62, WDR77, WIPF1, WIZ, WRNIP1, XKRX, XPNPEP3, XPO1, XPO4, XPO5, XPO6, XPO7, XPOT, XRCC4, XRCC5, XRCC6, XRN2,
XYLT1, YAE1, YAF2, YARS1, YBX1, YBX3, YEATS4, YES1, YLPM1, YME1L1, YTHDC2, YTHDF2, YWHAB, YWHAE, YWHAG, YWHAH, YWHAQ, YWHAZ, YY1, ZBTB18, ZBTB40, ZBTB7C, ZC3H18, ZC3H4, ZC3H7B,
ZC3HAV1L, ZC3HC1, ZCCHC8, ZFHX3, ZMPSTE24, ZNF106, ZNF207, ZNF326, ZNF354B, ZNF510, ZNF541, ZNF586, ZNF638, ZNF703, ZNF740, ZNFX1, ZW10, ZWILCH, ZYX, ZZEF1

Gene list: TRAP1
TNF receptor-associated protein 1. This gene encodes a mitochondrial chaperone protein that is member of the heat shock protein 90 (HSP90) family. The encoded protein has ATPase activity and interacts with tumor necrosis factor type I. This protein may function in regulating cellular stress responses. Alternate splicing results in multiple transcript variants. [provided by RefSeq, Jan 2013] (NCBI Entrez Gene Database, 10131)
Link: http://www.ncbi.nlm.nih.gov/gene/10131
